Organism: Homo sapiens
Source: miEAA, HMDD precursor

microRNAs (3):
hsa-mir-21 hsa-mir-25 hsa-mir-155

microRNA set: Carcinoma, Neuroendocrine
